Gene set: Lymphoblast
Species: Homo sapiens
Database: Enrichr library Jensen TISSUES
Set type: genes or proteins expressed in a tissue or cell type
Resource: http://tissues.jensenlab.org/

Genes (70):
ABCB10, ABCB9, AHCTF1, ALMS1, ARHGEF39, ATXN7, AXIN2, CCHCR1, CCP110, CD44, CDK5RAP2, CEP131, CEP135, CEP164, CEP192, CEP290, CEP41, CEP43, CEP57, CEP63, CEP68, CEP70, CEP72, CEP76, CEP78,
CHAF1B, CROCC, EDRF1, FANCA, FANCD2, FOXM1, GLA, GLG1, GRM3, HAUS2, HLA-DRB1, IFNA21, ITGB2, KAT5, KIAA0586, LILRB1, MPHOSPH6, MPHOSPH8, MPHOSPH9, MT-CYB, OAS1, OFD1, PIBF1, PLCG2, PON1,
PRPS1, PTCRA, RFX5, RFXANK, RFXAP, RNF41, SASS6, SBF1, SDCCAG8, SF3B2, SIGMAR1, SLC35A2, SLF2, SSNA1, TAPBP, TRPV2, TSC1, TSC2, VPS13A, VPS13B
